resistance to chemicals: increased (indometacin)
Saccharomyces cerevisiae S288C, Saccharomyces Genome Database phenotype annotations

Parent terms: is a resistance to chemicals: increased

Genes whose perturbation gives this phenotype (1):
- TPO1 (polyamine transporter TPO1): overexpression, classical genetics PMID:17362938
